Organism: Homo sapiens
Source: DisGeNET, all sources
Class: Disease or Syndrome

Score below 0.1, mostly text-mined (9):
- AGTR1 (angiotensin II receptor type 1)
- APOE (apolipoprotein E)
- ACE (angiotensin I converting enzyme)
- FGF2 (fibroblast growth factor 2)
- GAP43 (growth associated protein 43)
- NPPA (natriuretic peptide A)
- REN (renin)
- TH (tyrosine hydroxylase)
- TLR4 (toll like receptor 4)

Disease: Old myocardial infarction
UMLS: C0155668
